Organism: Homo sapiens
Source: miEAA, NPInter mature

microRNAs (7):
hsa-miR-296-3p hsa-miR-300 hsa-miR-323a-3p hsa-miR-381-3p hsa-miR-501-3p hsa-miR-502-5p hsa-miR-543

microRNA set: NONHSAG026692
